Eef2k
Mus musculus, miEAA, miRTarBase mature

microRNAs (2):
mmu-miR-17-5p, mmu-miR-125b-2-3p
